Relations of Homo sapiens NR2E1 in MSigDB transcription factor motif sets, through Pathway Commons

NR2E1 has its expression controlled by ATF1; ATF2; ATF3; ATF4; CREB1; CRX; E2F1; EBF2; FOXN1; GATA1; GCM1; GTF3A; JUN; LEF1; LMO2; MAX; MAZ; MEIS1; MYB; MYC; MYOD1; MYOG; NR1H3; NR1H4; PDX1.
NR2E1 has its expression controlled by PITX2; POU2F1; POU3F1; POU3F2; REPIN1; RXRB; SP1; SP3; TCF3; TEAD1; ZBTB14.